Organism: Drosophila melanogaster
Source: FlyEnrichr library GO Molecular Function 2018
Set type: genes annotated to a Gene Ontology molecular function

Genes (18):
- Elp4 (Elongator complex protein 4)
- TfIIEalpha (Transcription factor IIEalpha)
- CG9899 (uncharacterized protein)
- RecQ5 (RecQ5 helicase)
- hyx (hyrax)
- hng3 (hinge3)
- CG40228 (uncharacterized protein)
- atms (antimeros)
- CG6220 (uncharacterized protein)
- Spt5 (Spt5)
- spt4 (spt4)
- CG12674 (uncharacterized protein)
- CG13204 (uncharacterized protein)
- CG12609 (uncharacterized protein)
- CG31627 (uncharacterized protein)
- Ctr9 (Ctr9)
- Dlip3 (Dorsal interacting protein 3)
- Pcf11 (Pcf11 cleavage and polyadenylation factor subunit)

Gene list: basal RNA polymerase II transcription machinery binding (GO:0001099)
